# CGUGUCU

Organism: Homo sapiens
Source: miEAA, miRBase Seed family mature

microRNAs (1):
hsa-miR-187-3p
